Organism: Mus musculus
Source: miEAA, miRWalk GO mature

microRNAs (13):
mmu-let-7e, mmu-let-7e-5p, mmu-miR-125b-5p, mmu-miR-136-5p, mmu-miR-181a-5p, mmu-miR-297a-5p, mmu-miR-298-5p, mmu-miR-30e-5p, mmu-miR-351-5p, mmu-miR-425-5p, mmu-miR-466l-3p, mmu-mir-483, mmu-miR-7b-5p

microRNA set: GO0032715 negative regulation of interleukin 6 production
